microRNA set: lymphocyte proliferation (GO:0046651)
Species: Mus musculus
Database: miEAA, GO Annotations indirect mature

microRNAs (46):
- mmu-let-7e-5p
- mmu-miR-1187
- mmu-miR-1198-5p
- mmu-miR-182-5p
- mmu-miR-19b-3p
- mmu-miR-1b-5p
- mmu-miR-203-3p
- mmu-miR-210-3p
- mmu-miR-24-3p
- mmu-miR-27a-3p
- mmu-miR-297a-5p
- mmu-miR-297b-3p
- mmu-miR-301b-3p
- mmu-miR-3097-5p
- mmu-miR-30e-5p
- mmu-miR-344d-3p
- mmu-miR-344e-3p
- mmu-miR-369-3p
- mmu-miR-374b-5p
- mmu-miR-374c-5p
- mmu-miR-410-3p
- mmu-miR-425-5p
- mmu-miR-466a-3p
- mmu-miR-466a-5p
- mmu-miR-466b-3p
- mmu-miR-466c-3p
- mmu-miR-466d-3p
- mmu-miR-466d-5p
- mmu-miR-466e-3p
- mmu-miR-466e-5p
- mmu-miR-466f-3p
- mmu-miR-466i-5p
- mmu-miR-466k
- mmu-miR-466l-5p
- mmu-miR-466m-3p
- mmu-miR-466n-3p
- mmu-miR-466o-3p
- mmu-miR-466p-3p
- mmu-miR-466p-5p
- mmu-miR-467g
- mmu-miR-468-3p
- mmu-miR-511-3p
- mmu-miR-669f-3p
- mmu-miR-669m-3p
- mmu-miR-7a-5p
- mmu-miR-9-5p
